NR3C1 HEPG2 HG19
Homo sapiens, ChEA3, ENCODE ChIP-seq library

Content: genes bound by the factor in one ENCODE ChIP-seq experiment

Putative targets (191):
ACO2, ACOX3, ADPGK, AKT1S1, ANAPC2, ANKFY1, AP2B1, ARF3, ARID1A, ASXL1, ATG4B, ATXN1L, AURKA, BANP, BAP1, BLOC1S5, BLOC1S5-TXNDC5, BPNT1, C1D, CAMKMT, CAMLG, CCDC124, CCDC59, CCDC86, CDK12,
CDK5RAP2, CENPU, CEP350, CIAPIN1, CIDECP1, COPS8, COQ9, COX11, CRADD, CSTF1, CTU2, CWC25, CXXC1, DDX51, DENR, DHRS1, DPH3, DYNC2I2, E2F6, EIF2B1, EMC3, ERCC6L2-AS1, ERGIC2, FANCD2, FARSA,
FBXL18, FBXL19, FBXL19-AS1, FBXL9P, FBXO31, FIZ1, GATC, GHITM, GLOD4, GTF2H3, GTF3C2, HACD2, HPS4, IDH3B, INO80C, INTS10, IPO11, IREB2, KANSL3, KAT7, KDSR, KIAA1143, KIF15, KLC4, KPTN,
LEMD2, LNPEP, LRRC41, LRSAM1, LYRM7, MAGOHB, MAP1LC3B, MAP3K7, MDH2, MED1, METTL3, METTL4, MIR4727, MKKS, MRM3, MRPL2, MTHFSD, MYLK-AS1, N4BP1, NDC80, NDUFA7, NELFA, NOC4L, NPAS4, NUP153,
NUP214, ODAD3, ORMDL3, OXNAD1, PABIR1, PCIF1, PDE8A, PEF1, PGBD4, PHF5A, PHF7, POP4, PPIL4, PPP4R3B, PPP6R1, PREPL, PRKCSH, PSMB2, PSMB5, PSMD5, PTBP1, PTMA, PUF60, QRICH1, RAB7A,
RANBP6, RBM39, RBM42, RLF, RNF166, RNF167, RPL12, RPS11, RPS19, RPS27, RPS28, RPS6KB2, RRM1, SCYL3, SLC25A11, SLMAP, SMARCD2, SMG5, SNORD1C, SNORD35B, SNX5, SRRD, SSNA1, SSU72, STRIP1,
STXBP4, STYXL1, SYT7, TAB3, TBC1D17, TBL3, THAP1, THAP4, TLE1, TLE3, TM9SF4, TMEM131, TMEM18, TMEM183A, TMEM183BP, TMEM208, TMEM39A, TMEM79, TOMM6, TOR1A, TPGS1, TRIAP1, TRMT44, TRMT61B, TUBGCP5,
UQCRH, USP3, USP31, USP42, WWOX, XPO6, YOD1, ZBTB7B, ZFP37, ZNF317, ZNF484, ZNF524, ZNF585A, ZNF614, ZNF649, ZZZ3
